Organism: Bos taurus
Source: Gene Ontology annotations
Aspect: biological process
Evidence codes: IBA biological aspect of ancestor; IDA direct assay; IEA electronic annotation; ISS sequence or structural similarity

Genes annotated directly (7):
- CSN2 (casein beta): involved in, IDA PMID:25038658
- ESR1 (estrogen receptor 1): involved in, ISS; IEA
- NLRP12 (NLR family pyrin domain containing 12): involved in, IBA
- NLRX1 (NLR family member X1): involved in, IBA
- PPM1B (protein phosphatase, Mg2+/Mn2+ dependent 1B): involved in, ISS; IEA
- TNIP1 (TNFAIP3 interacting protein 1): involved in, IBA; IEA
- ZC3H12A (zinc finger CCCH-type containing 12A): involved in, ISS; IEA

Genes annotated directly: involved in, IEA (33):
- TRIM39 (tripartite motif containing 39)
- IRAK3 (interleukin 1 receptor associated kinase 3)
- TSPAN6 (tetraspanin 6)
- NR1H4 (nuclear receptor subfamily 1 group H member 4)
- NFKBIL1 (NFKB inhibitor like 1)
- TRIM28 (tripartite motif containing 28)
- IRAK1 (interleukin 1 receptor associated kinase 1)
- OTUD7B (OTU deubiquitinase 7B)
- USP20 (ubiquitin specific peptidase 20)
- SNIP1 (Smad nuclear interacting protein 1)
- SIRT1 (sirtuin 1)
- CACTIN (cactin, spliceosome C complex subunit)
- PRMT2IP (PRMT2 interacting protein)
- TNFAIP3 (TNF alpha induced protein 3)
- TGFBR3 (transforming growth factor beta receptor 3)
- TAX1BP1 (Tax1 binding protein 1)
- NLRC5 (NLR family CARD domain containing 5)
- RIPK1 (receptor interacting serine/threonine kinase 1)
- PYCARD (PYD and CARD domain containing)
- TMC8 (transmembrane channel like 8)
- RHOH (ras homolog family member H)
- FAF1 (Fas associated factor 1)
- PIAS4 (protein inhibitor of activated STAT 4)
- TRIM59 (tripartite motif containing 59)
- KLF4 (KLF transcription factor 4)
- TANK (TRAF family member associated NFKB activator)
- CD200 (CD200 molecule)
- NKIRAS1 (NFKB inhibitor interacting Ras like 1)
- PARP10 (poly(ADP-ribose) polymerase family member 10)
- NLRC3 (NLR family CARD domain containing 3)
- ARRB2 (arrestin beta 2)
- AZI2 (5-azacytidine induced 2)
- NKIRAS2 (NFKB inhibitor interacting Ras like 2)

Genes annotated directly: involved in, ISS (5):
USP10, NR1D1, ADIPOQ, CYLD, PPM1A

GO term: negative regulation of canonical NF-kappaB signal transduction
Any process that stops, prevents, or reduces the frequency, rate or extent of a canonical NF-kappaB signaling cascade.
Identifier: GO:0043124
Synonyms: down regulation of I-kappaB kinase/NF-kappaB cascade; down-regulation of I-kappaB kinase/NF-kappaB cascade; downregulation of I-kappaB kinase/NF-kappaB cascade; inhibition of I-kappaB kinase/NF-kappaB cascade; negative regulation of I-kappaB kinase/NF-kappaB cascade; negative regulation of I-kappaB kinase/NF-kappaB signaling
Parent terms: is a regulation of canonical NF-kappaB signal transduction; is a negative regulation of intracellular signal transduction
Regulates: negatively regulates canonical NF-kappaB signal transduction
